ATP1A1 (Homo sapiens): relations recorded in curated interaction databases

ATP1A1 interacts with A2M (BioGRID) [PMID 21163940]; AAR2 (BioGRID) [PMID 28515276]; ACADM (BioGRID) [PMID 26344197]; ACE2 (BioGRID) [PMID 36057605, 36584595]; ACLY (BioGRID) [PMID 35681168]; ADAM10 (IntAct) [PMID 26686862]; ADCK2 (IntAct/BioGRID) [PMID 32707033]; ADD1 (HPRD) [PMID 10516168]; ADRB2 (BioGRID) [PMID 23798571]; ADSS2 (BioGRID) [PMID 27684187]; AFG3L2 (BioGRID) [PMID 26344197]; AGO1 (IntAct) [PMID 17932509]; AGR2 (BioGRID) [PMID 30575818]; AHCY (IntAct) [PMID 28877994]; AHCYL1 (BioGRID) [PMID 35831314]; AHSA1 (BioGRID) [PMID 26693507]; AIFM1 (IntAct/BioGRID) [PMID 29568061]; AIMP2 (BioGRID) [PMID 31792442, 35546148]; AKAP1 (BioGRID) [PMID 34079125]; AKT1 (BioGRID) [PMID 16027165]; ALDH1A1 (BioGRID) [PMID 35681168]; ALDH7A1 (IntAct/BioGRID) [PMID 30021884]; ANKRD55 (BioGRID) [PMID 31620119]; AP2A2 (BioGRID) [PMID 20435073]; APP (IntAct) [PMID 30664241].
ATP1A1 interacts with ARF6 (BioGRID) [PMID 34079125]; ARHGAP24 (BioGRID) [PMID 36168627]; ARL4C (BioGRID) [PMID 35844135]; ARMCX3 (BioGRID) [PMID 31536960]; ASPH (BioGRID) [PMID 35681168]; ASXL1 (BioGRID) [PMID 32683582]; ATF2 (IntAct/BioGRID) [PMID 22304920]; ATP1A3 (BioGRID) [PMID 33961781, 35681168]; ATP1B1 (IntAct/BioGRID) [PMID 21228272, 25012180, 26344197, 30021884, 31732153, 33961781 and 2 more]; ATP1B2 (BioGRID) [PMID 26344197]; ATP1B3 (BioGRID) [PMID 26344197, 35271311]; ATP2A2 (BioGRID) [PMID 35681168]; ATP2B1 (BioGRID) [PMID 26344197]; ATP2B4 (BioGRID) [PMID 26344197]; ATP4A (BioGRID) [PMID 17255364]; ATP5F1A (BioGRID) [PMID 35681168]; ATP5F1C (BioGRID) [PMID 26344197]; ATP5MG (BioGRID) [PMID 26344197]; ATP6V0D1 (BioGRID) [PMID 26344197]; ATP6V1A (BioGRID) [PMID 26344197]; ATXN3 (BioGRID) [PMID 30455355]; AURKB (BioGRID) [PMID 31586073]; B3GAT1 (BioGRID) [PMID 34079125]; B4GALT2 (IntAct/BioGRID) [PMID 30021884]; BAG1 (BioGRID) [PMID 34428256].
ATP1A1 interacts with BAP1 (BioGRID) [PMID 35446349]; BIRC3 (BioGRID) [PMID 30948266]; BRD4 (BioGRID) [PMID 31239290]; BRIX1 (BioGRID) [PMID 35681168]; C11orf52 (BioGRID) [PMID 34079125]; CAD (BioGRID) [PMID 26344197, 35681168]; CALD1 (BioGRID) [PMID 35271311]; CAND1 (IntAct) [PMID 21145461]; CANX (BioGRID) [PMID 35271311]; CAV1 (BioGRID) [PMID 34079125]; CCDC47 (BioGRID) [PMID 35271311]; CCDC8 (BioGRID) [PMID 24711643]; CCDC86 (BioGRID) [PMID 35681168]; CCNF (BioGRID) [PMID 36114006]; CCT2 (BioGRID) [PMID 35681168]; CCT3 (BioGRID) [PMID 35681168]; CCT6A (BioGRID) [PMID 26344197]; CCT7 (BioGRID) [PMID 26344197]; CCT8 (BioGRID) [PMID 26344197]; CD177 (IntAct) [PMID 21193407]; CD274 (BioGRID) [PMID 36376293]; CD81 (IntAct/BioGRID) [PMID 30024968, 32900848]; CD9 (IntAct) [PMID 26686862]; CDC42 (BioGRID) [PMID 31871319]; CDK2 (BioGRID) [PMID 21319273].
ATP1A1 interacts with CDK20 (IntAct/BioGRID) [PMID 23602568]; CDK9 (BioGRID) [PMID 20305087, 27684187]; CFL1 (HPRD) [PMID 11139403]; CFTR (IntAct) [PMID 31324722, 36012204]; CIC (BioGRID) [PMID 29844126]; CIT (BioGRID) [PMID 31586073]; CLDN4 (BioGRID) [PMID 36237976]; CLN3 (BioGRID) [PMID 23464991]; CLTC (BioGRID) [PMID 26344197, 35681168]; CLTCL1 (BioGRID) [PMID 26344197]; COIL (BioGRID) [PMID 34079125]; COPA (BioGRID) [PMID 35681168]; COPB2 (BioGRID) [PMID 35681168]; COPE (BioGRID) [PMID 27684187]; COPS5 (IntAct) [PMID 21145461]; COQ8A (IntAct/BioGRID) [PMID 32707033]; COX15 (IntAct/BioGRID) [PMID 29128334]; COX8A (BioGRID) [PMID 34079125]; CPS1 (BioGRID) [PMID 35681168]; CRY2 (BioGRID) [PMID 25756610]; CSK (IntAct/BioGRID) [PMID 31980649]; CSNK1A1 (BioGRID) [PMID 27684187]; CTBP1 (IntAct) [PMID 31041561]; CTNNB1 (BioGRID) [PMID 27684187]; CTTN (IntAct) [PMID 28877994].
ATP1A1 interacts with CUL3 (IntAct/BioGRID) [PMID 21145461, 35563538]; CUL4A (BioGRID) [PMID 30945288]; CUL4B (BioGRID) [PMID 35681168]; CUL7 (BioGRID) [PMID 24711643]; CXADR (BioGRID) [PMID 34079125]; CYB5B (BioGRID) [PMID 26344197]; CYC1 (BioGRID) [PMID 26344197]; CYLD (BioGRID) [PMID 27591049]; DDOST (BioGRID) [PMID 26344197]; DDRGK1 (BioGRID) [PMID 32807901]; DDX21 (BioGRID) [PMID 35681168]; DDX27 (BioGRID) [PMID 35681168]; DDX3X (BioGRID) [PMID 35681168]; DERL1 (BioGRID) [PMID 34079125]; DHFR2 (BioGRID) [PMID 34079125]; DHX15 (BioGRID) [PMID 35681168]; DHX57 (BioGRID) [PMID 35681168]; DHX9 (BioGRID) [PMID 35681168]; DIRAS3 (BioGRID) [PMID 34079125]; DLD (BioGRID) [PMID 35681168]; DNAJA1 (BioGRID) [PMID 35681168]; DOP1B (BioGRID) [PMID 33961781]; DPM1 (BioGRID) [PMID 35681168]; DPP4 (BioGRID) [PMID 34709727]; DYNC1H1 (BioGRID) [PMID 35681168].
ATP1A1 interacts with DYRK4 (IntAct/BioGRID) [PMID 23602568]; E2F3 (IntAct) [PMID 22157815]; E2F4 (BioGRID) [PMID 35253629]; ECPAS (IntAct/BioGRID) [PMID 26496610]; EEF2 (BioGRID) [PMID 35681168]; EFTUD2 (BioGRID) [PMID 28515276]; EGFR (IntAct/BioGRID/HPRD) [PMID 16799092, 24797263, 28065597, 35681168]; EGLN3 (BioGRID) [PMID 26972000]; EIF3A (BioGRID) [PMID 35681168]; EIF3B (BioGRID) [PMID 26344197]; EIF3F (BioGRID) [PMID 35681168]; ELOVL5 (BioGRID) [PMID 34079125]; EMC1 (BioGRID) [PMID 27342126]; EMC2 (BioGRID) [PMID 27342126]; EMD (BioGRID) [PMID 34079125]; EPRS1 (BioGRID) [PMID 35681168]; ERBB2 (IntAct/BioGRID) [PMID 24189400, 26496610, 35384245]; ERGIC1 (BioGRID) [PMID 34079125]; ESR2 (BioGRID) [PMID 29509190]; ESRRB (BioGRID) [PMID 24189400]; EXD2 (BioGRID) [PMID 32877691]; EZH2 (IntAct/BioGRID/HPRD) [PMID 16169070, 36517590]; EZR (BioGRID) [PMID 34079125]; FAF2 (BioGRID) [PMID 35681168]; FAM20C (BioGRID) [PMID 32149426].
ATP1A1 interacts with FAM241A (BioGRID) [PMID 35271311]; FASN (BioGRID) [PMID 35681168]; FASTKD3 (IntAct) [PMID 20869947]; FBL (BioGRID) [PMID 35681168]; FBP1 (BioGRID) [PMID 32041737]; FBXO25 (BioGRID) [PMID 20473970]; FBXO42 (BioGRID) [PMID 36129980]; FBXO6 (BioGRID) [PMID 22268729]; FBXO7 (BioGRID) [PMID 27503909]; FHIP1A (IntAct) [PMID 34882091]; FLNA (BioGRID) [PMID 35681168]; FLNB (BioGRID) [PMID 35681168]; FOXK1 (BioGRID) [PMID 33961781]; FOXK2 (BioGRID) [PMID 33961781]; FURIN (BioGRID) [PMID 34709727]; FXYD1 (IntAct/BioGRID/HPRD) [PMID 14597563, 21228272]; FXYD2 (IntAct/HPRD) [PMID 11832419, 21228272]; FXYD4 (IntAct) [PMID 21228272]; FXYD7 (HPRD) [PMID 12093728]; G3BP1 (IntAct) [PMID 34901782]; G3BP2 (IntAct) [PMID 34901782]; G6PD (BioGRID) [PMID 35681168]; GABRA1 (BioGRID) [PMID 36030824]; GATA4 (BioGRID) [PMID 35182466]; GDI2 (BioGRID) [PMID 35681168].
ATP1A1 interacts with GJA1 (BioGRID) [PMID 34079125]; GJD3 (BioGRID) [PMID 34079125]; GOLT1B (IntAct/BioGRID) [PMID 26496610]; GPI (BioGRID) [PMID 35681168]; GPNMB (BioGRID) [PMID 27836549]; GPR35 (IntAct/BioGRID) [PMID 28298427]; GRK6 (IntAct/BioGRID) [PMID 32707033]; GRWD1 (BioGRID) [PMID 29991511]; GSPT2 (BioGRID) [PMID 35681168]; GTF2F2 (IntAct) [PMID 20195357]; GTPBP4 (BioGRID) [PMID 35681168]; H2AC4 (BioGRID) [PMID 27248496]; H2AC8 (BioGRID) [PMID 27248496]; H2BC3 (BioGRID) [PMID 27248496]; H4C1 (BioGRID) [PMID 27248496]; H4C11 (BioGRID) [PMID 27248496]; H4C12 (BioGRID) [PMID 27248496]; H4C13 (BioGRID) [PMID 27248496]; H4C14 (BioGRID) [PMID 27248496]; H4C15 (BioGRID) [PMID 27248496]; H4C16 (BioGRID) [PMID 27248496]; H4C2 (BioGRID) [PMID 27248496]; H4C3 (BioGRID) [PMID 27248496]; H4C4 (BioGRID) [PMID 27248496]; H4C5 (BioGRID) [PMID 27248496].
ATP1A1 interacts with H4C6 (BioGRID) [PMID 27248496]; H4C8 (BioGRID) [PMID 27248496]; H4C9 (BioGRID) [PMID 27248496]; HADHA (BioGRID) [PMID 35681168]; HADHB (BioGRID) [PMID 26344197, 31536960, 35681168]; HAVCR1 (BioGRID) [PMID 29742433]; HDAC2 (BioGRID) [PMID 30737378]; HDAC5 (BioGRID) [PMID 21081666]; HDAC6 (BioGRID) [PMID 35676659]; HDLBP (BioGRID) [PMID 36244648]; HEXIM1 (BioGRID) [PMID 29845934]; HGS (BioGRID) [PMID 19019082]; HIPK4 (IntAct/BioGRID) [PMID 23602568]; HNRNPH3 (BioGRID) [PMID 35681168]; HNRNPM (BioGRID) [PMID 35681168]; HNRNPUL2 (BioGRID) [PMID 35681168]; HRAS (IntAct/BioGRID) [PMID 30194290, 30639242]; HSD17B11 (BioGRID) [PMID 34079125]; HSD17B12 (BioGRID) [PMID 26344197]; HSD3B7 (BioGRID) [PMID 34079125]; HSF1 (BioGRID) [PMID 36339263]; HSP90AA1 (BioGRID) [PMID 35681168]; HSP90B1 (BioGRID) [PMID 35681168]; HSPA1A (BioGRID) [PMID 32687490, 35681168]; HSPA1B (BioGRID) [PMID 32687490, 35681168].
ATP1A1 interacts with HSPA5 (BioGRID) [PMID 35681168]; HSPA7 (BioGRID) [PMID 32687490, 35681168]; HSPA8 (BioGRID) [PMID 32687490, 35681168]; HSPA9 (BioGRID) [PMID 35681168]; HSPD1 (BioGRID) [PMID 35681168]; HUWE1 (BioGRID) [PMID 25147182]; IFITM3 (IntAct/BioGRID) [PMID 30833792]; ILF3 (BioGRID) [PMID 35681168]; ILK (IntAct/BioGRID) [PMID 25852190, 32707033]; INS (BioGRID) [PMID 32457219]; INSIG1 (BioGRID) [PMID 32322062]; IPO5 (BioGRID) [PMID 26344197]; IQCB1 (IntAct/BioGRID) [PMID 21565611]; IQGAP1 (BioGRID) [PMID 35681168]; IRAK1 (IntAct/BioGRID) [PMID 25852190]; ISG15 (BioGRID) [PMID 33024031]; ITGA5 (BioGRID) [PMID 26344197]; JPH1 (BioGRID) [PMID 33961781]; JUN (IntAct) [PMID 25609649]; KCNK3 (IntAct) [PMID 36012204]; KCTD9 (BioGRID) [PMID 36055981]; KIF14 (BioGRID) [PMID 31586073]; KLF16 (IntAct/BioGRID) [PMID 35140242]; KPNA5 (IntAct) [PMID 25158218]; KRAS (IntAct/BioGRID) [PMID 30194290, 34079125].
ATP1A1 interacts with KRT17 (BioGRID) [PMID 35681168]; LAMP1 (BioGRID) [PMID 34079125]; LAMP2 (BioGRID) [PMID 34079125]; LAMP3 (BioGRID) [PMID 34079125]; LAMTOR1 (BioGRID) [PMID 34079125]; LAPTM5 (BioGRID) [PMID 35842443]; LASP1 (BioGRID) [PMID 35681168]; LGALS3 (BioGRID) [PMID 24755837]; LGALS9 (BioGRID) [PMID 31995728]; LGR4 (BioGRID) [PMID 24639526]; LIMK2 (IntAct/BioGRID) [PMID 25852190]; LMAN1 (BioGRID) [PMID 26344197, 34079125]; LMBR1L (BioGRID) [PMID 31073040]; LOXL2 (BioGRID) [PMID 31409639]; LRPPRC (BioGRID) [PMID 35681168]; LRRC31 (BioGRID) [PMID 33005030]; LRRC59 (BioGRID) [PMID 34079125]; LRRK2 (IntAct) [PMID 31046837]; LYN (BioGRID) [PMID 34079125]; MACROH2A1 (BioGRID) [PMID 35681168]; MAP1LC3A (IntAct) [PMID 20562859]; MAP2K7 (IntAct/BioGRID) [PMID 32707033]; MAPK1 (BioGRID) [PMID 15069082]; MAPK3 (BioGRID/HPRD) [PMID 15069082]; MAPK4 (IntAct/BioGRID) [PMID 23602568].
ATP1A1 interacts with MAPK6 (IntAct/BioGRID) [PMID 26972000]; MAPK7 (IntAct/BioGRID) [PMID 31980649]; MAPT (IntAct) [PMID 32357304, 35063084]; MARCHF5 (BioGRID) [PMID 34747980]; MARCKS (BioGRID) [PMID 34079125]; MATR3 (BioGRID) [PMID 35681168]; MBOAT1 (IntAct/BioGRID) [PMID 26496610]; MECOM (BioGRID) [PMID 30462309]; MMS19 (BioGRID) [PMID 22678362]; MRPL40 (BioGRID) [PMID 26344197]; MSH2 (BioGRID) [PMID 35681168]; MSX2 (BioGRID) [PMID 35356984]; MTCH1 (BioGRID) [PMID 26344197]; MTCH2 (BioGRID) [PMID 26344197]; MUL1 (BioGRID) [PMID 33961781]; MYC (IntAct/BioGRID) [PMID 17314511, 36424410]; MYH9 (BioGRID) [PMID 35681168]; MYLK4 (IntAct/BioGRID) [PMID 32707033]; MYO1B (BioGRID) [PMID 35681168]; MYO1C (BioGRID) [PMID 35681168]; MYOF (BioGRID) [PMID 35681168]; NAA40 (BioGRID) [PMID 33916271]; NAMPT (BioGRID) [PMID 35681168]; NAPA (IntAct) [PMID 28877994]; NAPG (IntAct) [PMID 28877994].
ATP1A1 interacts with NCDN (BioGRID) [PMID 28561026]; NCKAP5L (IntAct/BioGRID) [PMID 30021884]; NCLN (BioGRID) [PMID 35681168]; NCSTN (IntAct/BioGRID) [PMID 26496610]; NDRG1 (IntAct/BioGRID/HPRD) [PMID 17220478, 35271311]; NDRG2 (BioGRID) [PMID 35271311]; NDUFB8 (BioGRID) [PMID 26344197]; NDUFS1 (BioGRID) [PMID 26344197]; NDUFS2 (BioGRID) [PMID 35681168]; NDUFS4 (BioGRID) [PMID 26344197]; NDUFV1 (BioGRID) [PMID 26344197]; NELFA (BioGRID) [PMID 20305087]; NELFB (BioGRID) [PMID 20305087]; NELFCD (BioGRID) [PMID 20305087]; NEPRO (BioGRID) [PMID 26472760]; NFKB1 (IntAct) [PMID 25609649]; NFKB2 (BioGRID) [PMID 35681168]; NIN (BioGRID) [PMID 28718761]; NIPSNAP2 (BioGRID) [PMID 31536960]; NOP2 (BioGRID) [PMID 35681168]; NOP56 (BioGRID) [PMID 35681168]; NOP58 (BioGRID) [PMID 35681168]; NPC1 (BioGRID) [PMID 33144569]; NR3C1 (BioGRID) [PMID 35124280]; NRAS (IntAct/BioGRID) [PMID 30194290].
ATP1A1 interacts with NTRK1 (IntAct/BioGRID) [PMID 25921289, 35384245]; NUDCD2 (BioGRID) [PMID 32665550]; NUP107 (BioGRID) [PMID 35681168]; OCLN (BioGRID) [PMID 34079125]; OMA1 (BioGRID) [PMID 33961781]; OTUB1 (IntAct/BioGRID) [PMID 26752685, 35681168]; P2RY6 (IntAct/BioGRID) [PMID 30833792]; PA2G4 (BioGRID) [PMID 35681168]; PABPC1 (BioGRID) [PMID 35681168]; PAGE4 (BioGRID) [PMID 32698014]; PANX1 (BioGRID) [PMID 34079125]; PARD3 (BioGRID) [PMID 34079125]; PC (BioGRID) [PMID 26344197]; PDCD11 (BioGRID) [PMID 35681168]; PDHA1 (IntAct/BioGRID) [PMID 29128334, 34079125]; PEBP1 (IntAct/BioGRID) [PMID 31980649]; PFKP (BioGRID) [PMID 35681168]; PGD (BioGRID) [PMID 35681168]; PHB1 (BioGRID) [PMID 26344197, 27025967]; PHGDH (IntAct) [PMID 28877994]; PHLPP1 (BioGRID) [PMID 33397691]; PIH1D1 (BioGRID) [PMID 28515276]; PINK1 (BioGRID) [PMID 31300519]; PKD1 (BioGRID) [PMID 11901144]; PKD2 (BioGRID) [PMID 11901144].
ATP1A1 interacts with PKHD1 (BioGRID) [PMID 34079125]; PKMYT1 (IntAct/BioGRID) [PMID 32707033]; PLEKHA4 (BioGRID) [PMID 31091453]; PLEKHA7 (IntAct) [PMID 28877994]; PMAIP1 (BioGRID) [PMID 32913203]; POLD1 (BioGRID) [PMID 27684187]; POLR2A (BioGRID) [PMID 35681168]; POMK (IntAct/BioGRID) [PMID 32707033]; PPP2R1A (BioGRID) [PMID 26344197]; PPP6C (BioGRID) [PMID 27684187]; PPT1 (BioGRID) [PMID 25865307, 26217791]; PRDM16 (BioGRID) [PMID 30462309]; PRDX6 (BioGRID) [PMID 35681168]; PRKCA (BioGRID) [PMID 15069082]; PRKCZ (IntAct/BioGRID) [PMID 32707033]; PRKDC (BioGRID) [PMID 35681168]; PRKN (BioGRID) [PMID 32929329, 35256949]; PRNP (IntAct/BioGRID) [PMID 29791485]; PRPF8 (BioGRID) [PMID 35681168]; PSMA1 (BioGRID) [PMID 35681168]; PSMA4 (BioGRID) [PMID 35681168]; PSMA6 (BioGRID) [PMID 35681168]; PSMA7 (BioGRID) [PMID 35681168]; PSMB5 (BioGRID) [PMID 35681168]; PSMC1 (BioGRID) [PMID 35681168].
ATP1A1 interacts with PSMC2 (BioGRID) [PMID 35681168]; PSMC3 (BioGRID) [PMID 35681168]; PSMC4 (BioGRID) [PMID 35681168]; PSMC5 (BioGRID) [PMID 35681168]; PSMC6 (BioGRID) [PMID 35681168]; PSMD11 (BioGRID) [PMID 35681168]; PSMD12 (BioGRID) [PMID 35681168]; PSMD2 (BioGRID) [PMID 35681168]; PSMD3 (BioGRID) [PMID 35681168]; PTBP1 (BioGRID) [PMID 35681168]; PTPN1 (BioGRID) [PMID 32877691]; RAB11A (BioGRID) [PMID 35271311]; RAB1A (BioGRID) [PMID 26344197]; RAB1B (BioGRID) [PMID 26344197]; RAB25 (BioGRID) [PMID 37232246]; RAB2A (BioGRID) [PMID 26344197, 34079125]; RAB35 (BioGRID) [PMID 34079125]; RAB3B (BioGRID) [PMID 34079125]; RAB5A (BioGRID) [PMID 34079125]; RAB5C (BioGRID) [PMID 34079125]; RAB9A (BioGRID) [PMID 34079125]; RAC1 (BioGRID) [PMID 31871319]; RAC2 (BioGRID) [PMID 31871319]; RAC3 (BioGRID) [PMID 31871319]; RAD18 (BioGRID) [PMID 27377895].
ATP1A1 interacts with RAF1 (BioGRID) [PMID 36244648]; RBM39 (BioGRID) [PMID 28302793]; RBX1 (BioGRID) [PMID 30349055]; RCHY1 (BioGRID) [PMID 34091597]; RECQL4 (BioGRID) [PMID 29229926]; RHOA (IntAct/BioGRID) [PMID 31871319, 31980649, 35681168]; RHOB (BioGRID) [PMID 31871319, 34079125]; RHOC (BioGRID) [PMID 31871319]; RHOD (BioGRID) [PMID 31871319]; RHOF (BioGRID) [PMID 31871319]; RHOG (BioGRID) [PMID 31871319]; RHOH (BioGRID) [PMID 31871319]; RHOJ (BioGRID) [PMID 31871319]; RHOQ (BioGRID) [PMID 31871319]; RHOU (BioGRID) [PMID 31871319]; RIGI (BioGRID) [PMID 32513696]; RIN3 (IntAct/BioGRID) [PMID 32552912]; RIPK4 (IntAct/BioGRID) [PMID 32707033]; RND2 (BioGRID) [PMID 31871319]; RND3 (BioGRID) [PMID 31871319]; RNF113A (BioGRID) [PMID 35819319]; RNF185 (BioGRID) [PMID 32614325]; RNF213 (BioGRID) [PMID 35681168]; RNF4 (BioGRID) [PMID 29180619]; RPL23 (BioGRID) [PMID 35681168].
ATP1A1 interacts with RPN1 (IntAct/BioGRID) [PMID 26344197, 28877994, 34079125, 35681168]; RPN2 (BioGRID) [PMID 34079125]; RPRD1B (IntAct) [PMID 28877994]; RPS27A (BioGRID) [PMID 35681168]; RPS3 (BioGRID) [PMID 35681168]; RPS6KB2 (BioGRID) [PMID 25324306]; RPS7 (BioGRID) [PMID 35681168]; RPSA (IntAct) [PMID 28877994]; RRBP1 (IntAct) [PMID 28877994]; RRP12 (BioGRID) [PMID 35681168]; RRP1B (BioGRID) [PMID 35681168]; RSL1D1 (BioGRID) [PMID 35681168]; RSPRY1 (IntAct) [PMID 28877994]; RTN4 (BioGRID) [PMID 35681168]; RUFY1 (BioGRID) [PMID 36282215]; RUVBL1 (BioGRID) [PMID 35681168]; SAFB (IntAct) [PMID 28877994]; SART3 (BioGRID) [PMID 35681168]; SCD (BioGRID) [PMID 35681168]; SDC4 (IntAct) [PMID 28877994]; SDHA (IntAct/BioGRID) [PMID 29128334]; SEC13 (IntAct) [PMID 28877994]; SEC23A (IntAct) [PMID 28877994]; SEC23B (IntAct) [PMID 28877994]; SEC24C (IntAct) [PMID 28877994].
ATP1A1 interacts with SEC61B (BioGRID) [PMID 34079125]; SEC62 (BioGRID) [PMID 34079125]; SEH1L (IntAct) [PMID 28877994]; SEMA7A (IntAct) [PMID 28877994]; SEPHS1 (IntAct) [PMID 28877994]; SEPTIN2 (IntAct) [PMID 28877994]; SEPTIN7 (IntAct) [PMID 28877994]; SERPINH1 (IntAct) [PMID 28877994]; SET (IntAct) [PMID 28877994]; SETD1A (IntAct) [PMID 28877994]; SF1 (IntAct) [PMID 28877994]; SF3B1 (BioGRID) [PMID 35681168]; SFPQ (IntAct) [PMID 28877994]; SFXN1 (IntAct/BioGRID) [PMID 29568061, 34079125]; SGF29 (IntAct) [PMID 28877994]; SGTA (IntAct) [PMID 28877994]; SH3GL1 (IntAct) [PMID 28877994]; SH3KBP1 (IntAct) [PMID 28877994]; SHKBP1 (IntAct) [PMID 28877994]; SHMT2 (BioGRID) [PMID 35681168]; SINHCAF (BioGRID) [PMID 22865885]; SIPA1L3 (IntAct) [PMID 28877994]; SIRT7 (BioGRID) [PMID 22586326]; SKI (BioGRID) [PMID 25670202]; SLBP (IntAct) [PMID 28877994].
ATP1A1 interacts with SLC12A1 (BioGRID) [PMID 10903893]; SLC15A3 (IntAct/BioGRID) [PMID 30833792]; SLC16A11 (IntAct) [PMID 28666119]; SLC1A5 (BioGRID) [PMID 35681168]; SLC25A1 (BioGRID) [PMID 27684187]; SLC25A28 (IntAct/BioGRID) [PMID 30833792]; SLC25A3 (BioGRID) [PMID 26344197]; SLC25A5 (BioGRID) [PMID 35681168]; SLC3A2 (BioGRID) [PMID 35271311, 35681168]; SLC4A1 (IntAct) [PMID 25012180]; SLC7A5 (BioGRID) [PMID 35271311]; SMAD2 (IntAct) [PMID 20195357]; SMARCA5 (BioGRID) [PMID 35681168]; SMN1 (IntAct) [PMID 28877994]; SMN2 (IntAct) [PMID 28877994]; SMTN (IntAct) [PMID 28877994]; SNAPIN (IntAct/BioGRID) [PMID 23414517]; SND1 (BioGRID) [PMID 35681168]; SNRNP200 (BioGRID) [PMID 35681168]; SNRNP70 (IntAct) [PMID 28877994]; SNW1 (IntAct) [PMID 28877994]; SNX6 (IntAct) [PMID 16730713]; SNX9 (IntAct) [PMID 28877994]; SOD1 (IntAct/BioGRID) [PMID 29128334]; SORBS1 (IntAct) [PMID 28877994].
ATP1A1 interacts with SORBS2 (IntAct) [PMID 28877994]; SPINT1 (IntAct) [PMID 28877994]; SPPL2B (BioGRID) [PMID 33961781]; SPRTN (BioGRID) [PMID 23254330, 33567341]; SPTAN1 (IntAct) [PMID 28877994]; SPTBN1 (IntAct) [PMID 28877994]; SQSTM1 (IntAct/BioGRID) [PMID 28877994, 35681168]; SRC (IntAct/BioGRID) [PMID 21278788, 28877994, 33961781]; SRRM2 (IntAct/BioGRID) [PMID 28877994, 35681168]; SRRT (IntAct) [PMID 28877994]; SSR1 (IntAct) [PMID 28877994]; SSR2 (BioGRID) [PMID 26344197]; STAT1 (BioGRID) [PMID 35681168]; STAU1 (BioGRID) [PMID 23125841, 30948266, 36232890]; STIP1 (BioGRID) [PMID 33239621]; STK32C (IntAct/BioGRID) [PMID 32707033]; STOML2 (IntAct) [PMID 28877994]; STON2 (IntAct) [PMID 28877994]; STX4 (BioGRID) [PMID 34079125]; STX7 (BioGRID) [PMID 34079125]; STYK1 (IntAct/BioGRID) [PMID 32707033]; TAP2 (BioGRID) [PMID 35961308]; TCP1 (BioGRID) [PMID 35681168]; TCTN3 (IntAct/BioGRID) [PMID 26638075]; TECR (BioGRID) [PMID 26344197].
ATP1A1 interacts with TGOLN2 (BioGRID) [PMID 35696571]; TIFAB (IntAct) [PMID 32101751]; TJP1 (BioGRID) [PMID 35681168]; TKT (BioGRID) [PMID 35681168]; TLN1 (BioGRID) [PMID 35681168]; TMCO1 (BioGRID) [PMID 26344197]; TMED2 (BioGRID) [PMID 26344197]; TMEM17 (IntAct/BioGRID) [PMID 26638075]; TMEM63B (IntAct/BioGRID) [PMID 26496610]; TMPO (BioGRID) [PMID 28902428]; TMPRSS11B (BioGRID) [PMID 34709727]; TMT1A (BioGRID) [PMID 34079125]; TNFRSF1A (IntAct) [PMID 14743216]; TNFRSF1B (IntAct) [PMID 14743216]; TNIP2 (BioGRID) [PMID 27609421]; TOLLIP (BioGRID) [PMID 33545068]; TOMM22 (BioGRID) [PMID 31536960]; TOMM40 (BioGRID) [PMID 31536960]; TOMM5 (BioGRID) [PMID 31536960]; TP53 (BioGRID) [PMID 32807901]; TPM3 (BioGRID) [PMID 26344197]; TPM4 (BioGRID) [PMID 26344197]; TPT1 (IntAct/HPRD) [PMID 15383549, 16730713, 21278788, 27184079]; TRADD (IntAct) [PMID 14743216]; TRIM28 (BioGRID) [PMID 29955894].
ATP1A1 interacts with TRIM31 (BioGRID) [PMID 34650049]; TRIM33 (BioGRID) [PMID 36261009]; TRIM67 (BioGRID) [PMID 36215168]; TRIP12 (BioGRID) [PMID 35681168]; TRPC6 (BioGRID) [PMID 16025302]; TSPAN15 (IntAct) [PMID 26686862]; TSPAN5 (IntAct) [PMID 26686862]; TUBA1C (IntAct/BioGRID) [PMID 26496610]; TUBB (BioGRID) [PMID 35681168]; TXNIP (BioGRID) [PMID 29378950]; TYRO3 (IntAct/BioGRID) [PMID 35384245]; U2AF2 (BioGRID) [PMID 35681168]; UBC (BioGRID) [PMID 17550899]; UBE2L6 (BioGRID) [PMID 27684187]; UBE2M (BioGRID) [PMID 28581483]; UBE3A (BioGRID) [PMID 29511261]; UBQLN2 (BioGRID) [PMID 30442662]; UCHL1 (BioGRID) [PMID 35681168]; UFL1 (BioGRID) [PMID 32807901]; UGDH (BioGRID) [PMID 35681168]; UNC93B1 (IntAct/BioGRID) [PMID 30833792]; UQCRC1 (BioGRID) [PMID 35681168]; UQCRC2 (BioGRID) [PMID 26344197, 35681168]; UQCRQ (BioGRID) [PMID 26344197]; USP11 (BioGRID) [PMID 33567341, 36490346].
ATP1A1 interacts with VAMP3 (BioGRID) [PMID 35271311]; VAV1 (IntAct/BioGRID) [PMID 31980649]; VCP (BioGRID) [PMID 35562734, 35681168]; VDAC1 (IntAct/BioGRID) [PMID 26344197, 29128334, 31536960]; VDAC2 (BioGRID) [PMID 26344197, 31536960]; VDAC3 (BioGRID) [PMID 26344197, 31536960]; VIRMA (BioGRID) [PMID 29507755]; WDR36 (BioGRID) [PMID 35681168]; WDR46 (BioGRID) [PMID 35681168]; WDR5 (BioGRID) [PMID 33022573]; WDR76 (BioGRID) [PMID 27248496, 31353912]; WWOX (BioGRID) [PMID 30619736]; XRCC5 (BioGRID) [PMID 35681168]; XRCC6 (BioGRID) [PMID 35681168]; YIPF5 (IntAct/BioGRID) [PMID 26496610]; YWHAE (BioGRID) [PMID 35681168]; YWHAZ (BioGRID) [PMID 35681168]; ZBTB18 (IntAct) [PMID 35800763]; ZBTB2 (BioGRID) [PMID 33301849]; ZDHHC5 (IntAct) [PMID 31402609]; ZFHX4 (IntAct/BioGRID) [PMID 30021884]; ZFPL1 (BioGRID) [PMID 34079125]; ZNF598 (BioGRID) [PMID 28685749]; ZNF746 (BioGRID) [PMID 25315684]; ZNRF1 (BioGRID) [PMID 22797923].
ATP1A1 interacts with ZNRF2 (BioGRID) [PMID 22797923]; ZRANB1 (BioGRID) [PMID 35944360]; ZYX (BioGRID) [PMID 35271311].
ATP1A1 is in a complex with ATP1B1 (IntAct) [PMID 14681455, 18075585, 19542013, 21228272, 25772291, 35803952 and 1 more]; FXYD1 (IntAct) [PMID 14681455, 18075585, 19542013, 21228272, 25772291, 36926029]; FXYD2 (IntAct) [PMID 14681455, 18075585, 19542013, 21228272, 25772291, 35803952 and 1 more]; FXYD3 (IntAct) [PMID 14681455, 18075585, 19542013, 25772291]; FXYD4 (IntAct) [PMID 14681455, 18075585, 19542013, 21228272, 25772291, 36926029]; FXYD5 (IntAct) [PMID 14681455, 18075585, 19542013, 21228272, 25772291, 36926029]; FXYD6 (IntAct) [PMID 14681455, 18075585, 19542013, 21228272, 25772291, 36926029]; FXYD7 (IntAct) [PMID 14681455, 18075585, 19542013, 21228272, 25772291, 36926029].